GO term: DNA recombinase auxiliary factor complex
Species: Schizosaccharomyces pombe
Database: Gene Ontology annotations
Description: A protein complex that binds to a recombinase and incrseases its activity.
Identifier: GO:0120231
Synonyms: DNA recombinase accessory factor complex; DNA recombinase activator complex
Parent terms: is a enzyme activator complex
Aspect: cellular component
Evidence codes: IBA biological aspect of ancestor; IPI physical interaction

Genes annotated directly (2):
- mcp7 (protein Mcp7): part of, IPI PMID:32414915; IPI with dmc1 PMID:32414915
- meu13 (TBPIP family protein): part of, IPI PMID:32414915; IPI with dmc1 PMID:32414915; IBA
